hsa-miR-600
Homo sapiens, Harmonizome dataset TargetScan Predicted Conserved microRNA Targets

microRNA 600. microRNAs (miRNAs) are short (20-24 nt) non-coding RNAs that are involved in post-transcriptional regulation of gene expression in multicellular organisms by affecting both the stability and translation of mRNAs. miRNAs are transcribed by RNA polymerase II as part of capped and polyadenylated primary transcripts (pri-miRNAs) that can be either protein-coding or non-coding. The primary transcript is cleaved by the Drosha ribonuclease III enzyme to produce an approximately 70-nt stem-loop precursor miRNA (pre-miRNA), which is further cleaved by the cytoplasmic Dicer ribonuclease to generate the mature miRNA and antisense miRNA star (miRNA*) products. The mature miRNA is incorporated into a RNA-induced silencing complex (RISC), which recognizes target mRNAs through imperfect base pairing with the miRNA and most commonly results in translational inhibition or destabilization of the target mRNA. The RefSeq represents the predicted microRNA stem-loop. [provided by RefSeq, Sep 2009] (NCBI Entrez Gene Database, 693185)

Link: http://www.targetscan.org/cgi-bin/targetscan/vert_70/targetscan.cgi?mirg=hsa-miR-600
Set type: microRNA
Association: target gene-microRNA associations predicted using conserved miRNA seed sequences
Measurement: association by computational motif search

Genes (325):
ATF3, HAPLN1, CD2BP2, NEMP1, INA, BICRA, AKAP19, PLXNA2, ATP6V0A2, MTMR6, SDK2, MEAF6, CREBBP, CCDC186, GDAP1, MBD2, UBFD1, ORC2, KLF9, BCDIN3D, SH3PXD2A, TNFRSF21, PCDH8, CACNA1C, NKX2-5,
SLITRK5, DST, NOVA1, PPARA, SGO1, SPIN1, MAP1LC3B, STK4, SFMBT2, BRD3, ABCD4, ZSCAN31, MMS22L, ENAH, ELF2, EFHD1, PHTF2, PPP6R3, TOX2, EXOC6, TET2, PPP1R9A, AKIRIN1, POGLUT3, FOXC1,
UBQLN1, COL2A1, MFAP3L, REP15, LHX8, CMIP, DLX6, MYT1L, REST, SGK3, EMSY, C8orf44-SGK3, IKZF4, USP27X, FZD8, H3-3A, EFNA5, UBQLN2, SPSB1, CRBN, RTL5, TRAF3, PTPRD, DESI2, SYPL1,
SKP1, MGAT4A, NR3C2, FGA, ARL4D, DCAF10, SCLT1, ARID5B, MAGI2, DENND2B, GPRC5A, DIRAS2, APBB2, STX6, B3GNT1, TXNDC5, SPCS3, ALCAM, ARFGEF3, C19orf44, SPRYD7, SPTSSA, CPSF6, FOXG1, BRD4,
CSNK1A1, NACC1, FAM222B, UBTF, ARVCF, DCUN1D4, EPC2, FZD7, EPHA5, PDE4A, FOXD1, ROBO2, H3-3B, ARX, DNM2, ARC, TFCP2L1, TP53I11, LMTK2, HEG1, ZNF292, STRBP, SLC39A14, PSIP1, THBS1,
IFT52, BIRC6, ACAP2, TXLNA, UNC5C, CRLF3, AEBP2, TRPC1, WDR33, IGSF3, CAST, IRS1, SLC4A8, RPL36A-HNRNPH2, TMEM132D, NBEA, HMGB1, EPS8, PRELID1, PDCD4, CXADR, TEX261, HNRNPH2, SCARA5, KDM5B,
RANBP3, SUB1, CCNY, ALX4, BMPER, RABGAP1, MYH10, ELK4, COL11A1, AIFM2, AHNAK, ABCC9, FAXC, IGF1R, SPRY4, CALR, NSD1, NEGR1, SCD, TSGA10, ABCA5, C14orf119, TMSB4X, SMC6, PPP2CA,
BMAL1, ANK1, CSRNP3, TMSB4XP8, RAB22A, PPP1R21, PARM1, HSPG2, MYO5C, RUSC1, ASXL1, TUBD1, SP3, NAMPT, IPCEF1, FGF9, AP1S2, SRSF6, SYT4, NDFIP1, PCBP1, ATP1A2, IL1A, ARHGEF33, TPM4,
FZD1, RAB11B, TULP4, DYRK1A, INSM2, DEPDC5, IREB2, TCF12, SUFU, LRRC57, MAP2K4, AGAP3, SHC3, CEMIP, CBLL1, PCGF5, TMUB2, ZBTB8A, KCNA4, DCBLD2, TTN, ZRANB1, SMAD3, PCBP2, NSG2,
MAPK9, WNK1, EFEMP1, NSG1, GRIA2, RELL1, CIPC, PTPN12, IRF2BP2, KLF6, TOB2, PAPOLG, HNRNPA2B1, FAM110B, RAB1A, CAMK2D, NSL1, PPAT, FURIN, HCN4, ZC2HC1C, GLYR1, SLC44A2, TGFBR1, ELAVL2,
ATF7, NAA50, GPD1L, ZBTB6, MRTFB, BRWD3, DLC1, HDAC4, CPEB4, PCDH7, DDIT4, NFIA, ETS2, HCFC2, CHD7, TNS1, RNF144A, ZNF280D, INO80D, ZEB1, UNC5D, EHD2, ZC3H12C, KMT2C, RASGRF1,
NFYA, SNX9, MSI1, FRS2, SYNCRIP, BCLAF3, PNRC2, OSTM1, ZFHX4, PHLDA1, KCMF1, NUDT4, SRSF12, ADCY5, RAB3B, SEC62, PRTG, TBL1X, DCP2, EIF5, SBNO1, CUX1, CELF2, MBNL1, OTULIN,
RUNX1T1, FNIP1, LIN54, SLC7A2, ONECUT2, YAF2, STRN, PHIP, APOLD1, TOR1AIP2, KIF3B, SPOPL, ACVR2B, RLIM, QKI, ANKRD52, MLLT6, KCTD12, MLEC, FMNL3, KIF21B, DUSP16, MIB1, RICTOR, GATAD2B
